Organism: Homo sapiens
Source: Enrichr library DisGeNET
Set type: genes associated with a disease
Resource: https://www.disgenet.org

Genes (10):
ABCA4 TRIM44 PAX6 CNGB3 SLC24A5 PRPH2 PROM1 FOXC1 ELOVL4 AP3D1

Gene set: Aplasia/Hypoplasia of the macula
